Compound: PD229672
Species: Homo sapiens
Database: Probes & Drugs

Targets (5):
- MAPT (microtubule associated protein tau): biochemical pActivity 4.55
- L3MBTL1 (L3MBTL histone methyl-lysine binding protein 1): biochemical pActivity 4.45
- FTL (ferritin light chain): biochemical pActivity 4.4
- RORC (RAR related orphan receptor C): biochemical pActivity 5.25
- NPSR1 (neuropeptide S receptor 1): biochemical pActivity 4.7
